Organism: Aspergillus nidulans FGSC A4
Source: Gene Ontology annotations
Aspect: molecular function
Evidence codes: IBA biological aspect of ancestor; IEA electronic annotation

Genes annotated directly (1):
- ANIA_07588: enables, IBA; IEA

GO term: D-ribulose-phosphate 3-epimerase activity
Catalysis of the reaction: D-ribulose 5-phosphate = D-xylulose 5-phosphate.
Identifier: GO:0004750
Parent terms: is a racemase and epimerase activity, acting on carbohydrates and derivatives
